# resistance to chemicals: decreased (Thonningianin A)

Organism: Candida albicans SC5314
Source: Candida Genome Database phenotype annotations

Genes whose perturbation gives this phenotype (1):
- MCA1 (Ca(2+)-dependent cysteine protease): null, homozygous diploid, classical genetics PMID:38212967

Parent terms: is a resistance to chemicals: decreased
